# h4 histone acetyltransferase activity

Organism: Homo sapiens
Source: Harmonizome dataset GO Molecular Function Annotations 2015
Set type: molecular function

Catalysis of the reaction: acetyl-CoA + histone H4 = CoA + acetyl-histone H4. (Gene Ontology, GO_0010485)

Genes (16):
BRCA2, ELP3, HAT1, HCFC1, KANSL1, KANSL2, KANSL3, KAT2A, KAT8, MCRS1, NAA50, NAA60, OGT, PHF20, USP22, WDR5

Link: http://amigo.geneontology.org/amigo/term/GO:0010485
